multiple anchor cells WBPhenotype:0001586
Caenorhabditis elegans, WormEnrichr library RNAi Phenotypes WormBase 2018

Set type: genes associated with a phenotype

Genes (16):
- lin-12 (lin-12/Notch intracellular domain)
- Y48G8AL.15 (nucleoside-diphosphate kinase)
- hlh-2 (Helix-loop-helix protein hlh-2)
- lag-2 (Protein lag-2)
- sel-7 (Putative transcription factor sel-7)
- lin-17 (Frizzled-4)
- sys-1 (Beta-catenin homolog sys-1)
- tir-1 (ADP-ribosyl cyclase/cyclic ADP-ribose hydrolase;NAD(+) hydrolase tir-1;Sterile alpha and TIR motif-containing protein 1)
- cki-1 (Cyclin-dependent kinase inhibitor 1)
- egl-43 (Zinc finger protein egl-43)
- wrm-1 (Armadillo repeat-containing protein wrm-1)
- pop-1 (Protein pop-1)
- Y65B4BL.6 ((Na+)-NQR maturation NqrM)
- adm-4 (Disintegrin and metalloproteinase domain-containing protein 17 homolog)
- mdt-29 (Mediator of RNA polymerase II transcription subunit 29)
- mab-5 (Homeobox protein mab-5)
